Gene list: myeloid leukocyte differentiation (GO:0002573)
Species: Danio rerio
Database: FishEnrichr library GO Biological Process 2018
Set type: genes annotated to a Gene Ontology biological process

Genes (28):
batf casp20 casp8 casp8l1 cebpa csf3a csf3b csf3r efna2a flt3 gata1a gpr183a irf8 kif1b meis1b ncoa2 ncor2 pak4 pir plcg1 runx1 sbds sbno2a si:ch73-63e15 si:dkey-103e21
spi1b wasla xpr1b
